Organism: Mus musculus
Source: Mouse Genome Informatics, Mammalian Phenotype annotations of single-gene genotypes

Genes whose perturbation gives this phenotype (20):
- Col4a1 (collagen, type IV, alpha 1): Col4a1<Bru>/Col4a1<+>; Col4a1<Svc>/Col4a1<+> PMID:11929848
- Ppp1r13l (protein phosphatase 1, regulatory subunit 13 like): Ppp1r13l<woe2>/Ppp1r13l<woe2> PMID:22928477
- Foxe3 (forkhead box E3): Foxe3<dyl>/Foxe3<+> PMID:17064680; Foxe3<tm1Pca>/Foxe3<tm1Pca> PMID:17064680; Foxe3<tm1Pca>/Foxe3<+> PMID:17064680
- Pitx2 (paired-like homeodomain transcription factor 2): Pitx2<egl1>/Pitx2<egl1>
- Sh3pxd2b (SH3 and PX domains 2B): Sh3pxd2b<nee>/Sh3pxd2b<nee> PMID:19669234
- Adam17 (a disintegrin and metallopeptidase domain 17): Adam17<woe>/Adam17<woe> PMID:20194968
- Apoca (anterior polar cataract): Apoca/Apoca<+> PMID:7035547
- Stk35 (serine/threonine kinase 35): Stk35<tm1Kll>/Stk35<tm1Kll> PMID:29970477
- Lmx1b (LIM homeobox transcription factor 1 beta): Lmx1b<Icst>/Lmx1b<+> PMID:11929848
- Foxf2 (forkhead box F2): Foxf2<W174R>/Foxf2<+> PMID:22022403
- Msx2 (msh homeobox 2): Msx2<tm1Rilm>/Msx2<tm1Rilm> PMID:22503753
- Limk2 (LIM domain kinase 2): Limk2<whe>/Limk2<whe>
- Bmp4 (bone morphogenetic protein 4): Bmp4<tm1Blh>/Bmp4<+> PMID:11722794
- Cyp1b1 (cytochrome P450, family 1, subfamily b, polypeptide 1): Cyp1b1<tm1Gonz>/Cyp1b1<tm1Gonz> PMID:12624268
- Foxc1 (forkhead box C1): Foxc1<tm1Blh>/Foxc1<+> PMID:10767326; Foxc1<ch>/Foxc1<+> PMID:10767326
- Vav2 (vav guanine nucleotide exchange factor 2): Vav2<tm1Kdf>/Vav2<tm1Kdf> PMID:20140222
- Lgr4 (leucine-rich repeat-containing G protein-coupled receptor 4): Lgr4<Gt(LST020)Byg>/Lgr4<Gt(LST020)Byg> PMID:18424556
- Zeb1 (zinc finger E-box binding homeobox 1): Zeb1<tm1Yhi>/Zeb1<tm1Yhi> PMID:18436818; Zeb1<tm1Yhi>/Zeb1<+> PMID:18436818
- Ints15 (integrator complex subunit 15): Ints15<em2Takas>/Ints15<+> PMID:36851842
- Pax6 (paired box 6): Pax6<Sey-Neu>/Pax6<+> PMID:12714618; Pax6<tm1Pgr>/Pax6<+> PMID:20538882; Pax6<1Jrt>/Pax6<+>; 7 more

Phenotype: anterior iris synechia
adhesion of the iris to the cornea
Identifier: MP:0011481
Synonyms: anterior synechia; anterior synechiae; corneal adhesion to iris; irido-corneal adhesion; irido-corneal synechia; irido-corneal synechiae
Parent terms: is a abnormal cornea morphology; is a iris synechia
